Organism: Homo sapiens
Source: Harmonizome dataset HPO Gene-Disease Associations
Set type: phenotype
Association: gene-phenotype associations by mapping disease genes to disease phenotypes
Measurement: association by data aggregation

Genes (17):
HIRA DRC1 UFD1 STAT3 RPGR TSC1 TBX1 GP1BB CCNO EFEMP2 TSC2 FBLN5 ARVCF OCRL COMT PAX3 ODAD1

Gene set: atelectasis
Collapse of part of a lung associated with absence of inflation (air) of that part. (Human Phenotype Ontology, HP_0100750)
Link: http://compbio.charite.de/hpoweb/showterm?id=HP:0100750
